Organism: Rattus norvegicus
Source: Gene Ontology annotations
Aspect: biological process
Evidence codes: IBA biological aspect of ancestor; IEA electronic annotation; ISO sequence orthology

Genes annotated directly (1):
- Il27 (interleukin 27): involved in, IBA; IEA; ISO

Further genes annotated to more specific terms (9):
Ripk2, Hlx, Jak3, Anxa1, Il4r, Ascl2, Ccl19, Tnfsf4, Socs5

GO term: regulation of T-helper 1 cell differentiation
Any process that modulates the frequency, rate or extent of T-helper 1 cell differentiation.
Identifier: GO:0045625
Parent terms: is a regulation of immune effector process; is a regulation of T-helper 1 type immune response; is a regulation of T-helper cell differentiation
Regulates: regulates T-helper 1 cell differentiation
Child terms with annotated genes: negative regulation of T-helper 1 cell differentiation (4); positive regulation of T-helper 1 cell differentiation (5)
